Set: H103
Species: Homo sapiens
Database: Enrichr library DepMap CRISPR GeneDependency CellLines 2023
Set type: genes whose CRISPR knockout reduces the fitness of a cancer cell line
Resource: https://depmap.org/

Genes (354):
AARS2 ABHD15 ACSL3 ADRM1 AGAP2 AIFM1 ALDOC ALG10B ALX3 AMY2A ANKRD49 APBA2 AQP7 ARF1 ARHGEF7 ARID2 ARMC6 ARPC2 ATP5MG ATP5PF BAP1 BARD1 BCDIN3D BRAP BRAT1
BTAF1 C19orf25 C1QBP C9orf78 CACNB3 CARM1 CASC3 CCDC12 CCDC6 CDK6 CEP43 CEP55 CEP97 CEPT1 CFAP410 CFDP1 CHTF8 CIT CKAP2L CNOT11 CNOT9 COASY COG4 COG7 CRIPT
CTC1 CTDNEP1 CTNNA1 CUL2 CWF19L1 DDX1 DHX35 DICER1 DIS3L DNLZ DPH1 DPH5 DPH6 DPM3 DPY30 DRAP1 DRG1 DROSHA DYNC1LI2 EAF1 EARS2 EFR3A EGFR EGLN1 EHMT2
EIF5B EMC1 ENO1 ERAL1 ERBB2 ERCC6L FAF2 FASN FCHO2 FIG4 FUBP1 GATB GFM1 GGNBP2 GLMN GLRX3 GLTP GMNN GPAT2 GPATCH1 GZMB GZMH H3C11 HAPLN2 HARS2
HECTD1 HEMK2 HJV HNRNPA1 HOXA9 HSD17B10 HSF1 HSPA13 HUS1 ICE2 ILK IMMT INS INTS10 INTS14 IRF2BP2 ITGB1 JPH4 KATNB1 KDM8 KIF14 KIF18B KIF22 KIFBP KLF16
KLF5 KMT5B KRT33A KRTAP5-1 LAMTOR4 LARP1 LARP4 LARS2 LCE3A LENG1 LENG8 LIAS LIN54 LLPH LTB4R2 MAEA MALL MARCHF5 MARK2 MCPH1 MED10 MED24 METTL1 MPPE1 MRPL14
MRPL16 MRPL17 MRPL18 MRPL2 MRPL20 MRPL23 MRPL28 MRPL3 MRPL40 MRPL46 MRPL47 MRPS18B MRPS2 MRPS25 MRPS26 MRPS27 MRPS28 MRPS30 MRPS35 MRPS6 MRPS7 MRPS9 MT2A MYBL2 MYL6
NACA2 NAF1 NASP NCOA4 NDE1 NDUFA13 NGLY1 NISCH NKAPD1 NOTCH2 NR2C2AP NSMCE1 NSUN4 NUP35 NUTM2A NXT1 OGA OLFML3 OR6C6 OSBPL9 OST4 OVGP1 P2RY6 PAXIP1 PBRM1
PC PCM1 PDCD5 PDCD6IP PDCL3 PFDN4 PHF23 PIK3CA PIK3R4 PITRM1 PKN2 PMVK PNKP POC1A POLG2 POLR1D POLR1G POLR2M PPIH PQBP1 PRCC PRDM10 PRKRIP1 PRORP PRPF39
PSMG1 PTCD1 PTDSS1 PTK2 PUM1 PYURF QRSL1 RAB5C RAB6A RAB7A RARS2 RASGRP2 RB1CC1 RBBP7 RBM18 RBM33 RBSN RCC1L RCE1 RDM1 RELA RMND5A RNF168 RNF40 RPP25L
RPRD1B RPUSD4 RRAGA RRP36 SCAF11 SCG5 SCYL1 SERINC4 SETD5 SINHCAF SLC25A38 SMARCA4 SNAP29 SNRPA SOCS3 SPAG5 SPIC SPTSSA SREBF1 SSBP1 STAG2 STAMBP STAT5A STEEP1 STIP1
STRC SUCLA2 SUCLG1 SYNCRIP TACC3 TADA2A TADA3 TAF13 TBC1D10C TEDC2 TEKT4 TEN1 TFAP4 THRAP3 TIAL1 TIPARP TLN1 TMCO6 TMEM41B TMSB10 TNPO1 TOR2A TOX4 TP53BP1 TP63
TPRKB TRAF2 TRIM28 TRIM43 TRIP13 TRMT10C TRMT6 TRMT61A TRNAU1AP TSC1 TSC2 TSEN34 TUBD1 TUFM TWNK TXNDC9 UBA5 UBE2H UBE2S UBE2V1 UBIAD1 UFL1 UFM1 UGCG UNC119
UNC50 USE1 USP18 VEZT VMA21 VPS16 VPS45 VPS52 VPS53 VPS54 WAC WARS2 WDR26 WDR4 WDR48 WDR73 WDR86 YPEL1 ZC3H13 ZDHHC24 ZFAND5 ZFC3H1 ZNF143 ZNF236 ZNF593
ZNHIT1 ZNRD2 ZRANB2 ZW10
